SIRT1
Homo sapiens, Enrichr library BioPlex 2017

Set type: proteins that physically interact with the named protein or belong to its complex
Resource: http://bioplex.hms.harvard.edu/

Genes (27):
SOST, ZNF550, TULP3, ZBTB38, TNNI2, VWA3B, RPL6, AKR1D1, TBCCD1, CDKL1, ZNF669, MTFR2, FGF10, CERKL, RPS2, CLK3, TADA2B, APEX2, ZNF785, SFRP4, ZNF263, HOXB5, RBFA, MTA1, ZNF707,
CWC15, ZNF354C
